Organism: Homo sapiens
Source: Alliance of Genome Resources disease annotations
Evidence codes: IAGP association of genotype and phenotype

Associated genes (1):
- UFSP2 (UFM1 specific peptidase 2): implicated, IAGP

Disease: developmental and epileptic encephalopathy 106
A developmental and epileptic encephalopathy characterized by onset of various types of frequent seizures within the first year of life and profound global developmental delay with limited ability to move and absent speech that has material basis in homozygous mutation in the UFSP2 gene on chromosome 4q35.
Identifier: DOID:0070392
Synonyms: DEE106; early infantile epileptic encephalopathy 106
Parent terms: is a autosomal recessive disease; is a developmental and epileptic encephalopathy
